Organism: Homo sapiens
Source: Harmonizome dataset GAD Gene-Disease Associations
Set type: disease
Association: gene-disease associations curated from genetic association studies
Measurement: genetic association by data aggregation from genome-wide association and other genetic association studies

Genes (8):
BTNL2 HLA-DPA1 HLA-DPB1 HLA-DQA1 HLA-DQB1 HLA-DRB1 TGFB1 TNF

Gene set: berylliosis
A pneumoconiosis that involves allergic response located_in lungs caused by inhalation of beryllium compounds. (Human Disease Ontology, DOID_10322)
